GO term: phosphogluconate dehydrogenase (decarboxylating) activity
Species: Candida tropicalis MYA-3404
Database: Gene Ontology annotations
Description: Catalysis of the reaction: 6-phospho-D-gluconate + NADP+ = D-ribulose 5-phosphate + CO2 + NADPH + H+.
Identifier: GO:0004616
Parent terms: is a oxidoreductase activity, acting on the CH-OH group of donors, NAD or NADP as acceptor
Aspect: molecular function
Evidence codes: IEA electronic annotation

Genes annotated directly (3):
- HPD1 (Hpd1p): enables, IEA
- CTRG_00768 (uncharacterized protein): enables, IEA
- GND1 (phosphogluconate dehydrogenase (decarboxylating)): enables, IEA
